Organism: Homo sapiens
Source: Alliance of Genome Resources disease annotations
Evidence codes: IAGP association of genotype and phenotype

Associated genes (1):
- POLR3A (RNA polymerase III subunit A): implicated, IAGP

Disease: Wiedemann-Rautenstrauch syndrome
A progeroid syndrome that is characterized by intrauterine growth retardation, failure to thrive, short stature, a progeroid appearance, hypotonia, and variable mental impairment and that has material basis in compound heterozygous mutation in the POLR3A gene on chromosome 10q22.
Identifier: DOID:0081333
Synonyms: neonatal progeroid syndrome; neonatal pseudo-hydrocephalic progeroid syndrome; WDRTS; WIEDEMANN-RAUTENSTRAUCH-LIKE PROGEROID SYNDROME
Parent terms: is a autosomal recessive disease; is a progeroid syndrome; is a progeria; is a Fetal Growth Retardation
